Gene list: short incisors
Species: Mus musculus (genes given as human orthologs)
Database: Harmonizome dataset MPO Gene-Phenotype Associations
Description: reduced length of the set of long teeth that are the most anterior and prominent in the jaw (Mammalian Phenotype Ontology, MP_0004830)
Link: http://www.informatics.jax.org/searches/Phat.cgi?id=MP:0004830
Set type: phenotype
Association: gene-phenotype associations from phenotyping studies of knockout mice
Measurement: association by various assays depending on phenotype

Genes (15):
AMELY, CHUK, CTNNB1, DLX5, EDA, EDAR, FGF10, ITGA11, LMNA, LRP6, MMP14, NECTIN1, OSTM1, PC, POSTN
